# negative regulation of potassium ion transport

Organism: Caenorhabditis elegans
Source: Gene Ontology annotations
Aspect: biological process
Evidence codes: IDA direct assay

Any process that stops, prevents, or reduces the frequency, rate or extent of the directed movement of potassium ions (K+) into, out of or within a cell, or between cells, by means of some agent such as a transporter or pore.

Genes annotated directly (1):
- mps-1 (MiRP K channel accessory Subunit): involved in, IDA PMID:19387491

Identifier: GO:0043267
Synonyms: down regulation of potassium ion transport; down-regulation of potassium ion transport; downregulation of potassium ion transport; negative regulation of K+ transport; negative regulation of potassium transport
Parent terms: is a regulation of potassium ion transport; is a negative regulation of monoatomic ion transport
Regulates: negatively regulates potassium ion transport
